GOBP_INTRACELLULAR_IRON_ION_HOMEOSTASIS
Homo sapiens, MSigDB 2026.2.Hs, GO biological process

intracellular iron ion homeostasis

Exact source: GO:0006879

Members (78):
- ABCB6 (ATP binding cassette subfamily B member 6 (LAN blood group))
- ABCB7 (ATP binding cassette subfamily B member 7)
- ACO1 (aconitase 1)
- ACVR1 (activin A receptor type 1)
- ACVR2B (activin A receptor type 2B)
- ALAS2 (5'-aminolevulinate synthase 2)
- ATP13A2 (ATPase cation transporting 13A2)
- ATP6AP1 (ATPase H+ transporting accessory protein 1)
- ATP6V0A2 (ATPase H+ transporting V0 subunit a2)
- ATP6V0D1 (ATPase H+ transporting V0 subunit d1)
- ATP6V1A (ATPase H+ transporting V1 subunit A)
- ATP6V1G1 (ATPase H+ transporting V1 subunit G1)
- B2M (beta-2-microglobulin)
- BDH2 (3-hydroxybutyrate dehydrogenase 2)
- BMP2 (bone morphogenetic protein 2)
- BMP6 (bone morphogenetic protein 6)
- BOLA1 (bolA family member 1)
- BOLA2 (bolA family member 2)
- BOLA2B (bolA family member 2B)
- BOLA3 (bolA family member 3)
- CISD1 (CDGSH iron sulfur domain 1)
- CP (ceruloplasmin)
- CUL1 (cullin 1)
- CYB561 (cytochrome b561)
- CYB561A3 (cytochrome b561 family member A3)
- CYBRD1 (cytochrome b reductase 1)
- EGLN1 (egl-9 family hypoxia inducible factor 1)
- ERFE (erythroferrone)
- FBXL5 (F-box and leucine rich repeat protein 5)
- FLVCR1 (FLVCR choline and heme transporter 1)
- FRRS1 (ferric chelate reductase 1)
- FTH1 (ferritin heavy chain 1)
- FTH1P19 (ferritin heavy chain 1 pseudogene 19)
- FTHL17 (ferritin heavy chain like 17)
- FTL (ferritin light chain)
- FTMT (ferritin mitochondrial)
- FXN (frataxin)
- GDF2 (growth differentiation factor 2)
- GLRX3 (glutaredoxin 3)
- GLRX5 (glutaredoxin 5)
- HAMP (hepcidin antimicrobial peptide)
- HEPHL1 (hephaestin like 1)
- HFE (homeostatic iron regulator)
- HJV (hemojuvelin BMP co-receptor)
- HMOX1 (heme oxygenase 1)
- HPX (hemopexin)
- IFNG (interferon gamma)
- IREB2 (iron responsive element binding protein 2)
- ISCU (iron-sulfur cluster assembly enzyme)
- LCN2 (lipocalin 2)
- MECR (mitochondrial trans-2-enoyl-CoA reductase)
- MIR210 (microRNA 210)
- MYC (MYC proto-oncogene, bHLH transcription factor)
- NCOA4 (nuclear receptor coactivator 4)
- NDFIP1 (Nedd4 family interacting protein 1)
- NUBP1 (NUBP iron-sulfur cluster assembly factor 1, cytosolic)
- PICALM (phosphatidylinositol binding clathrin assembly protein)
- RBX1 (ring-box 1)
- SCARA5 (scavenger receptor class A member 5)
- SKP1 (S-phase kinase associated protein 1)
- SLC11A1 (solute carrier family 11 member 1)
- SLC11A2 (solute carrier family 11 member 2)
- SLC22A17 (solute carrier family 22 member 17)
- SLC39A14 (solute carrier family 39 member 14)
- SLC39A8 (solute carrier family 39 member 8)
- SLC40A1 (solute carrier family 40 member 1)
- SLC46A1 (solute carrier family 46 member 1)
- SMAD1 (SMAD family member 1)
- SMAD4 (SMAD family member 4)
- SMAD5 (SMAD family member 5)
- SMAD9 (SMAD family member 9)
- SOD1 (superoxide dismutase 1)
- TF (transferrin)
- TFR2 (transferrin receptor 2)
- TFRC (transferrin receptor)
- TMPRSS6 (transmembrane serine protease 6)
- VMA12 (vacuolar ATPase assembly factor VMA12)
- VMA22 (vacuolar ATPase assembly factor VMA22)
